# KARPAS-422

Organism: Homo sapiens
Source: Harmonizome dataset COSMIC Cell Line Gene Mutation Profiles
Set type: cell line
Association: gene-cell line associations by mutation of gene in cell line
Measurement: gene mutation by data aggregation

Human B cell lymphoma cell line; established from the pleural effusion of a 73-year-old woman with B cell non-Hodgkin lymphoma (intraabdominal, diffuse large cell lymphoma, refractory, terminal) in 1987. (BRENDA Tissue and Enzyme Source Ontology, BTO_0004981)

Genes (451):
ABCA13 ABI3 ACTR10 ADAM9 ADAMTS2 ADAMTSL2 ADAMTSL3 AFF1 AGAP1 AGBL4 AKAP6 ALK AMPD1 AMPH ANKRD27 ANKRD30A ANKRD55 APBB3 ARID1A ARID5B ASIC5 ATF6B ATF7IP2 ATG4A ATP5F1B
ATRX AVL9 BABAM1 BAZ2B BCL2 BICC1 BLNK BLTP1 BMP15 C1QTNF3 CACNA1D CACNA1I CAMKMT CARD11 CASC3 CCDC120 CCDC50 CCDC85A CCNB3 CD14 CDC42BPG CDCP1 CDCP2 CDH23 CDH6
CDYL CELSR3 CHAD CHD1L CHORDC1 CIITA CLIC5 CLRN2 CLVS2 CNGA4 CNMD CNTN5 CNTNAP3B COL18A1 COL5A3 COL6A3 COL6A6 COQ10A CP CPXM2 CREBBP CRISPLD1 CRPPA CRTAP CTNND2
CUL4A CXCL1 CXCL8 CXXC4 CYP4V2 DAO DCAF12L1 DCHS2 DDX3X DENND2D DLG2 DLG5 DMD DNAH17 DNAH5 DNAH6 DOCK2 DOCK9 DOK6 DST DTYMK DUOX2 DUT DVL2 DYNC1H1
DYNC1I1 DYNC2H1 EBAG9 EBF1 EED ELAPOR2 ELAVL3 EMX2 EP300 EPB41L2 EPHA6 EPPK1 ERAS EXOC6B EXT1 EXT2 EZH2 FAM169A FAM227A FAM86B1 FAM86C1P FAS FAT1 FAT2 FAT3
FBN1 FBN3 FBRS FBXL5 FER1L6 FLNB FRMPD1 GAA GARNL3 GCNT2 GDAP1L1 GFOD1 GFPT2 GGT7 GLA GNA13 GNAS GNB1 GOLGB1 GOLM2 GPKOW GPR15 GPR158 GPR52 GREB1
GRIN2A GRM1 GRM8 GSTT1 GTF2B H1-4 HBS1L HDAC5 HEATR4 HHIPL1 HIBCH HIP1R HIRA HLA-B HOXA3 HS3ST5 HUWE1 HVCN1 HYAL1 HYDIN IBSP IFNA10 IFT88 IGSF10 IGSF3
IL13RA1 IL17C IL6ST ILDR2 IMPG2 IRF2BP2 ITGA1 ITPRID1 KALRN KATNB1 KCNA1 KCNG4 KDM4C KIAA1217 KIF13A KIF3B KIR2DL1 KIT KRABD2 KRI1 KRT25 KRTAP1-3 KRTAP19-1 KRTAP19-4 KRTAP5-2
LAIR1 LAMA2 LDHB LHCGR LHFPL3 LMO4 LRP1 LRP10 LRRC15 LRRC36 LRRC66 LRRC7 LRRTM3 LSR LTBP3 LTBP4 LTN1 LYPD6B MACF1 MAGEA8 MAGEC1 MAGEE1 MAGEE2 MAMDC2 MAP3K9
MAP4K4 MAP7 MAPK8IP3 MASP1 MC5R MED12 MED13L MED26 MINPP1 MLLT1 MOB3A MPPED2 MRPL47 MTO1 MTREX MUC12 MUC16 MUC17 MUC4 MUC5AC MUC5B MUC6 MUC7 MXRA5 MYBBP1A
MYH6 MYLK MYO16 MYO18B MYO3A NAIF1 NALCN NAP1L3 NAT8 NBEAL2 NCOA3 NDC80 NEB NEDD1 NETO1 NFKB1 NID2 NLRP7 NOX1 NOX5 NPAT NPLOC4 NWD1 NWD2 OCA2
OLR1 OPRM1 OR13G1 OR9G1 OSBPL5 OTOG OTUD7A PABIR3 PALM2AKAP2 PARD3 PARP10 PCDHA7 PCDHB3 PCLO PCOLCE2 PDZD4 PFKL PHF6 PHF7 PIK3AP1 PKDREJ PKHD1 PLCG1 PLEKHA8P1 PLIN4
PODNL1 POLR2M POM121L12 PPME1 PPP2R1B PRB2 PRDM15 PRKCB PRKCH PSD3 PSMB7 PSMD1 PTEN PTK2B PTPRM RAB18 RALGAPA1 RANBP3 RAP1GAP2 RB1CC1 RBKS RBM43 RBM46 RBP3 REST
RGL3 RIOK2 RORB RTN4R RYR1 SALL4 SAMHD1 SCN8A SELENOM SEMA5A SEPTIN2 SERPINB6 SERPINH1 SGSM1 SH2B2 SH3GL3 SH3RF2 SH3TC1 SHANK2 SI SIDT1 SIX6 SKAP2 SLC10A2 SLC17A1
SLC17A9 SLC1A2 SLC24A4 SLC25A52 SLC26A8 SLC35F3 SLC49A3 SLC4A3 SLC9A2 SMPD1 SNX5 SORBS2 SOS2 SPAG1 SRPX SRRM2 STAB2 STAMBPL1 STARD13 STXBP5L STYXL2 SULT1C3 SVIL SWAP70 SYTL2
TAF1 TAF1B TAL1 TAMALIN TANC2 TBCC TBCE TBPL2 TCERG1 TEAD4 TECRL TET3 TFDP3 TG THBS2 THPO THRAP3 THSD7B TICAM1 TLN1 TLR7 TLX2 TMEM131 TMEM239 TMEM87B
TNFAIP3 TNFRSF14 TNPO2 TOMM6 TOX TP53 TP53I11 TPRX1 TRAPPC2 TRIM49C TRIM68 TRMT2A TRPM2 TRPM6 TTC7B TTN TUBA4A UBR4 UNC13A UPF3B UTRN VAX1 VN1R4 VPS4B VRTN
WDR1 WDR33 WDR72 WNK2 WNT2 XKRX YWHAB YWHAH ZFP28 ZNF17 ZNF180 ZNF213 ZNF227 ZNF274 ZNF283 ZNF33A ZNF425 ZNF440 ZNF516 ZNF562 ZNF570 ZNF580 ZNF638 ZNF780B ZNF84
ZZEF1
